GO0008152 metabolic process
Homo sapiens, miEAA, miRWalk GO mature

microRNAs (31):
hsa-let-7b-5p, hsa-miR-100-5p, hsa-miR-103a-3p, hsa-miR-106b-5p, hsa-miR-107, hsa-miR-1180-3p, hsa-miR-124-3p, hsa-miR-125b-5p, hsa-miR-130b-3p, hsa-miR-132-3p, hsa-miR-148a-3p, hsa-miR-148b-3p, hsa-miR-16-5p, hsa-miR-17-5p, hsa-miR-183-5p, hsa-miR-192-5p, hsa-miR-193b-3p, hsa-miR-197-3p, hsa-miR-20a-5p, hsa-miR-21-5p, hsa-miR-215-5p, hsa-miR-26b-5p, hsa-miR-296-3p, hsa-miR-32-5p, hsa-miR-324-3p,
hsa-miR-335-5p, hsa-miR-615-3p, hsa-miR-9-5p, hsa-miR-92a-3p, hsa-miR-92b-3p, hsa-miR-98-5p
